GO term: positive regulation of ossification
Species: Bos taurus
Database: Gene Ontology annotations
Description: Any process that activates or increases the frequency, rate or extent of ossification, the formation of bone or of a bony substance or the conversion of fibrous tissue or of cartilage into bone or a bony substance.
Identifier: GO:0045778
Synonyms: positive regulation of bone biosynthesis; positive regulation of bone formation; up regulation of ossification; up-regulation of ossification; upregulation of ossification
Parent terms: is a regulation of ossification; is a positive regulation of multicellular organismal process
Regulates: positively regulates ossification
Child terms with annotated genes: positive regulation of bone mineralization (23)
Aspect: biological process
Evidence codes: IEA electronic annotation; ISS sequence or structural similarity

Genes annotated directly (5):
- BMP4 (bone morphogenetic protein 4): involved in, IEA
- WNT5A (Wnt family member 5A): involved in, ISS; IEA
- PTN (pleiotrophin): involved in, ISS
- BMPR2 (bone morphogenetic protein receptor type 2): involved in, IEA
- NELL1 (neural EGFL like 1): involved in, IEA

Further genes annotated to more specific terms (19):
ACTN3, ALOX5, BMP6, BMP7, BMPR1B, FBN2, FZD9, GPM6B, ISG15, KL, LTF, MEF2C, OSR1, PKDCC, PTH, SLC20A2, SLC8A1, TFAP2A, WNT4
